lauric acid CTD 00001439
Homo sapiens, Enrichr library DSigDB

Set type: genes related to a drug: targets, kinase assay hits, perturbation signatures and literature links
Resource: http://tanlab.ucdenver.edu/DSigDB/DSigDBv1.0/

Genes (13):
- CYP2C9 (cytochrome P450 family 2 subfamily C member 9)
- PPARGC1A (PPARG coactivator 1 alpha)
- UGT1A3 (UDP glucuronosyltransferase family 1 member A3)
- PPARA (peroxisome proliferator activated receptor alpha)
- CXCL8 (C-X-C motif chemokine ligand 8)
- ADH5 (alcohol dehydrogenase 5 (class III), chi polypeptide)
- RELA (RELA proto-oncogene, NF-kB subunit)
- AR (androgen receptor)
- NOD2 (nucleotide binding oligomerization domain containing 2)
- CYP2E1 (cytochrome P450 family 2 subfamily E member 1)
- PAFAH1B2 (platelet activating factor acetylhydrolase 1b catalytic subunit 2)
- CYP4Z1 (cytochrome P450 family 4 subfamily Z member 1)
- CYP4A11 (cytochrome P450 family 4 subfamily A member 11)
